GO term: sulfite export across plasma membrane
Species: Bos taurus
Database: Gene Ontology annotations
Description: The directed movement of sulfite from inside of a cell, across the plasma membrane and into the extracellular region.
Identifier: GO:0160244
Synonyms: sulfite efflux
Parent terms: is a sulfite transmembrane transport; is a export across plasma membrane; part of detoxification of sulfite
Aspect: biological process
Evidence codes: IBA biological aspect of ancestor

Genes annotated directly (1):
- ABCG2 (ATP binding cassette subfamily G member 2): involved in, IBA
